Gene set: SNU1066
Species: Homo sapiens
Database: Harmonizome dataset DepMap CRISPR Gene Dependency
Description: cell line derived from upper_aerodigestive_tract (Cancer Cell Line Encyclopedia)
Link: https://depmap.org/portal/cell_line/ACH-000682
Set type: cell line
Association: gene-cell line associations by sensitivity of cell line to gene knockdown
Measurement: relative cell proliferation

Genes (436):
PDZD2, CLIP2, GSAP, VPS37D, CHMP1B, POGLUT1, NEURL1, LAT2, ZKSCAN1, SYCP2L, RFNG, CD36, CIBAR2, SPACDR, DNAH5, TNFSF10, COPS7A, TBL2, CALCR, PAK6, MAD1L1, GJC3, POR, CYB5R5, CEP72,
CLEC17A, B4GALT1, SNX15, TPST1, PIP5KL1, C1QB, VTA1, DOK1, AVP, COL5A1, ADGRE3, AIPL1, ZNF169, PCIF1, TRAPPC14, EPHX1, LIMK1, ERV3-1, TMEM141, RNH1, AK1, DMTF1, MYL6, GUSB, ZNF789,
AGO2, CASTOR2, COL4A3, KCNIP3, SAMD9, GDF5, PRPH, METRNL, GAL3ST4, TYW1, SLC35A5, NPR3, TUBA1A, CDH3, TMEM248, TENT4B, ZNF696, GTF2IRD1, OTULINL, EIF2A, OR1K1, TMEM270, KLF7, ZSCAN25, RNF41,
PDE5A, AP4M1, ZFP41, ZNF8, SLC38A12, DXO, SAMD14, PITPNM2, ZNF837, GCM2, WFIKKN2, SEC24B, ZNF3, SRSF9, STYK1, NCOA5, FAM161B, RALGAPA1, CYRIB, DNAAF9, DAND5, TUBB2A, C5, FBF1, DISP2,
HEBP1, ERBB3, KIF15, FAM185A, LY6H, RNF213, PTP4A3, BLOC1S5, AP3S1, ZBTB2, LMBR1L, ASL, KIF22, ARL10, USP32, POMC, ANKRD23, ARGFX, ATP6V0E1, TASOR2, CD9, CDCP2, HPS1, NTAN1, VCPIP1,
INCA1, ATP6V1E2, ZCCHC7, ABCB1, ARLN, PSME3, CDH12, NF2, PDZK1, WNT5B, PARP14, NBL1, SOAT2, INPP5K, HEPACAM2, RAB35, H1-7, OCM2, SHMT1, GLI4, ZNF322, KLF11, DNAAF5, ZNF514, PPP1R13L,
YIPF3, CATSPERQ, CCDC92, BIRC2, HSPB7, FRS3, CERCAM, MYO10, SIRT4, SLC33A1, NECAB2, PIPOX, HCK, NMNAT2, BAHD1, ZSCAN21, MTMR12, CRYGB, MAPK8IP3, PRKAG1, EBI3, GPIHBP1, TEAD3, PVRIG, RAP2B,
EMID1, SCN11A, PILRA, HJV, TEAD4, PCBP4, NHEJ1, ST6GALNAC6, TMEM39A, PDCD6, GPR149, ASB16, GOLGB1, SLC27A4, SH3BGR, OLFML2B, IFT140, PPARGC1B, ASNSD1, CNPY4, TRIM28, SARDH, KIF21B, RNF31, C1QTNF1,
FAM234B, ALPI, CCDC146, HIP1R, CDCA2, DIPK2B, CCDC88B, EGLN2, TMIGD1, HNRNPH3, ZNRD2, PKN3, METTL27, LATS2, C17orf107, RNF114, NTMT1, SLC1A7, HIP1, ELL2, SPINT1, RAB3B, VPS50, ERBB2, ATP2B4,
SSBP4, TECR, TPPP, AMBRA1, PROSER1, SUMO1, STX1A, GLYCTK, BEND3, CNTNAP3B, PPHLN1, BEST4, ATXN3, EML1, OTUD5, TXNDC9, FAM171A2, TNS2, CCL26, BSDC1, C1QTNF9B, HAL, IVD, USF1, PDE6C,
SMIM17, NECTIN4, TSPAN9, USP21, RARG, RALGAPB, FAM178B, ASS1, MLXIPL, UNC45A, CHID1, RTP5, CD151, ST3GAL1, PLEKHG2, NFATC2IP, RHPN1, MPHOSPH8, MDH2, EIF4E2, ALOX15, SGSH, HSPB2, FBXO9, MFNG,
RAD23A, TXNDC12, PODNL1, ZFYVE16, ZNF324B, TPMT, PLCD1, PMM2, MYL6B, TRIM46, REEP2, C19orf44, TFF3, KLHDC4, BAG1, NPC2, HTRA4, PITRM1, CCDC137, SMUG1, BST2, TSC22D1, AHRR, UNC5B, IFITM10,
FLCN, CA14, MYOM3, PTPN20, MPP3, KRTCAP2, ABRAXAS1, PEF1, TMEM215, G6PD, RHBDF2, CABP1, MOG, ZNF638, SNAI3, ACR, HHIPL1, RND1, CCDC17, FAM167B, CYP17A1, RREB1, DDX19A, NR1D2, ALG8,
CCDC181, EGFR, TFG, CIMIP2A, LIN9, PBX2, WNT8A, INHBB, OXT, TMEM39B, RIPK1, ARL6IP6, C11orf68, TTBK1, SLC6A6, METTL23, PRF1, KPNA7, CACNA1H, INS, CKAP2L, TMEM130, ARNT, HPCAL4, LYPLA2,
CHRND, TRAF2, FIS1, GLMN, VPS36, LDAF1, TMEM94, SEZ6, DQX1, ILRUN, DPH6, ASPG, FABP1, MOB3A, TMEM235, LRRC74A, EIF3L, TAC1, PGLS, DAP, NSMCE4A, MON2, OTULIN, TMEM165, CTNNA1,
BPNT1, JUNB, POFUT1, ATP2C2, RHBDD3, TUBB2B, ENPP7, FAM222B, IL3, DPH2, CDIN1, MEPE, SLC35D2, CTSW, GDPD3, PRR22, TDRD9, IBA57, XCL1, IGFN1, LCN6, SFXN3, FCRLB, RABEPK, DHX34,
CRYBA1, MLLT11, PAN2, PHF11, EPS15, ADISSP, LGALS2, PPP1R14D, CRYGC, LIN54, KRT83, ZNHIT1, DPM1, MBLAC1, HIC1, ASH2L, RCOR2, ANKRD49, FBXL18, BHLHA15, TRABD2A, ADAMTS10, EPS15L1, SKOR1, BRI3,
CEP131, SRI, CD40LG, CSAD, ARF1, ARHGAP23, KNTC1, ACTN1, CYB5B, MGST1, EIF4H
